Organism: Homo sapiens
Source: Harmonizome dataset GeneSigDB Published Gene Signatures
Set type: PubMedID
Association: gene-PubMedID associations by PubMedID of publication reporting gene signature
Measurement: association by data aggregation

Genes (93):
ZNF76, SLC22A4, NME5, PFN2, CACNG3, INHBB, MGLL, CLMN, BCL6, NUMB, ALDH1A1, RARRES1, CACNB3, TACSTD2, KLF4, ZNF204P, MYD88, HPS3, RFX2, ERBB3, MEIS3, LILRB5, COL8A1, MMP10, SLC27A2,
CDK10, CCNA1, GSTA3, MEIS1, TUBB, EPHA2, IDS, CCN2, MDM2, CP, MUC1, GALNS, C5AR1, C4A, ATP10B, CAST, SAA2, VWA5A, AMY2B, SCNN1A, RAMP2, RALB, CLDN7, CYP2J2, DRC4,
EBNA1BP2, CES1, ELF3, SERPINB6, KRT7, IL1R1, SERPINB3, MITF, PTPRZ1, TFF3, BMP1, CASP10, FOXJ1, CIB1, DNALI1, CES2, SLC13A2, TGFBR3, PRKCZ, LTF, S100P, CFB, CLDN10, PTPRU, KIF13B,
RHOBTB1, BCL3, C3, RRAD, SELENBP1, PDE8B, MUC5B, FKBP1B, CEACAM6, SLC26A4, PIGR, MYO1D, MCC, MBTPS1, CAPN3, CDC16, AXIN2, TLE2

Gene list: 15297395-Table3
Study: PMID:15297395
Link: http://genesigdb.org/genesigdb/signaturedetail.jsp?signatureId=15297395-Table3
